Organism: Rattus norvegicus
Source: Alliance of Genome Resources disease annotations
Evidence codes: IEA electronic annotation

Associated genes (8):
- Agt (angiotensinogen): implicated via orthology, IEA based on AGT (Hsa)
- Ank2 (ankyrin 2): implicated via orthology, IEA based on ANK2 (Hsa)
- Cacna1d (calcium voltage-gated channel subunit alpha1 D): implicated via orthology, IEA based on Cacna1d (Mmu)
- Gnb2 (G protein subunit beta 2): implicated via orthology, IEA based on GNB2 (Hsa)
- Hcn1 (hyperpolarization-activated cyclic nucleotide-gated potassium channel 1): implicated via orthology, IEA based on Hcn1 (Mmu)
- Hcn4 (hyperpolarization activated cyclic nucleotide-gated potassium channel 4): implicated via orthology, IEA based on HCN4 (Hsa); IEA based on hcn4 (Dre)
- Myh6 (myosin heavy chain 6): implicated via orthology, IEA based on MYH6 (Hsa)
- Scn5a (sodium voltage-gated channel alpha subunit 5): implicated via orthology, IEA based on SCN5A (Hsa), Scn5a (Mmu)

Disease: sick sinus syndrome
A condition caused by dysfunctions related to the SINOATRIAL NODE including impulse generation (CARDIAC SINUS ARREST) and impulse conduction (SINOATRIAL EXIT BLOCK). It is characterized by persistent BRADYCARDIA, chronic ATRIAL FIBRILLATION, and failure to resume sinus rhythm following CARDIOVERSION. This syndrome can be congenital or acquired, particularly after surgical correction for heart defects.
Identifier: DOID:13884
Synonyms: Sick Sinus Node Syndrome; Sinus Node Disease; Sinus Node Diseases; sinus node dysfunction; sinus node infection
Parent terms: is a sinoatrial node disease; is a syndrome; is a Sinus Arrhythmia; is a Heart Block
